Transcription factor: ZNF607 (zinc finger protein 607)
Species: Homo sapiens
Database: ChEA3 tissue library, lung
Content: genes co-expressed with the factor in samples of this tissue

Co-expressed genes (300):
ZNF146 CKAP2 RPL36AP43 ATAD2 ANAPC1 RFWD3 NONO INTS2 RACGAP1 UBA2 ANKRD27 MSH6 TOPBP1 WDR75 MSH2 NAT10 XPO5 ZNF507 CAD CKAP5 NEMP1 ZBTB39 SPDL1 KNSTRN AP000866.1
NCAPG CENPO TRIM37 TEX19 DSCC1 TPX2 SMARCAD1 BUB1B SUPT16H ZNF137P SMC3 GTF3C3 KPNA2 TIMELESS WDCP ZWINT KIF23 FIGNL1 ANKRD18EP RBM12B SMC1A ZNF300 URB2 CCT8 PPAT
KIF4A MCM4 SRSF1 SASS6 ASPM ECT2 ZMYM3 FAM53A WDR35 CBX1 FBL SPAG5 SMC2 PPM1G MTNAP1 FANCB BAZ1B UNG NUP160 RUMY2 DARS2 ZBTB9 HLTF HNRNPA1P29 NUF2
DONSON BMS1 RAD54B XPO1 ZNF57 CEBPZ TAF5 URI1 NUP153 ARHGAP11A CCT3 KIF15 CKAP2L TTK SMC4 TRIM32 ESF1 POP1 NUP205 NFRKB ESPL1 DHX15 TRIM27 CDCA5 POLA1
TOP2A HEATR1 PHKA1 TMPO RNF20 DHX9 LMNB1 NCAPH BUB1 FANCI MCM7 PAICS SUZ12 INTS8 SRPK1 CSE1L RP11-330C7.3 KIF18A RPL35AP26 NDC1 CENPF ZNF569 NARS2 TICRR NCBP1
SMG8 INTS7 POLR2B LIN9 NCAPD2 FBXO5 SELENOI INTS14 HSP90AB1 PSPC1 ZNF823 DTL DHX57 NUCLEOLIN DEPDC1B DDX46 U2SURP RPS4XP23 HMGN2P32 MCM3 SF3B3 KIF22 CCT2 ZNF112 KIF11
FBXO41 RAD21 TYMS SMPD4 NUDT13 NCAPD3 SCML2 SLC38A1 CCNB2 ERCC6L PLK4 NUDCD1 GMPS RECQL4 C8orf33 ZSWIM3 KIF2C TIMCC CDC23 CYCSP34 DNA2 UCK2 HUWE1 SSRP1 EFTUD2
NOL11 MDC1 CCNA2 GEMIN5 CTD-2116N17.1 CDK1 PRC1 CCT7 MAD2L1 ZNF280C HMMR DEPDC1 AHCY CENPE WDHD1 IPO9 TEX10 DHX33 LDAH MTFR1 SNRNP200 MTIF2 GART RNASEH1P1 RP11-51L5.2
NUP188 ZNF45 CEP55 XRCC5 RUMY3 CCT5 ZFP30 TPR NSD2 NUSAP1 POLR1B LMNB2 HNRNPUL1 FEN1 ATP6V1E2 KRT18P34 CBX2 KNTC1 DHX40 RCC2 CDC7 CS GPATCH1 DPH7 HNRNPU
CNOT1 SET RRM1 VPS26AP1 ELP1 KIF21A PARP1 KIFC1 XPOT CDC25A EZH2 MEIOB FANCG NANP IARS1 UTP20 KRT18P68 GINS1 TRMT5 ADGRA3 PDCD11 LHX4 MCM2 NUP133 RRP1B
DNAAF5 ASPNAT NOL10 FKBP4 ZW10 RPL6 EPRS1 RP11-598P20.3 MRPS35 RTTN ZNF355P RIF1 STIP1 JADE3 SLC35F2 HNRNPA1P45 NRM TRMT13 FTSJ3 OTUD6B DEK ATP5F1B IPO5 KYAT1 GNRH1
FOXM1 ZNF501 FOXK2 POFUT1 C18orf54 RP11-564D11.3 BLM COX5BP2 RP11-52B19.1 SAE1 ZNF398 PRMT5 TSN NLE1 FUBP1 TGS1 ZNF195 AP001258.5 NKX3-2 METTL13 DUXAP9 AC024937.6 SUPT5H CENPI RP11-328C8.2
